GO term: protein transporter activity
Species: Drosophila melanogaster
Database: Gene Ontology annotations
Description: Directly binding to a specific protein and delivering it to a specific cellular location.
Identifier: GO:0140318
Parent terms: is a transporter activity
Child terms with annotated genes: transmembrane protein transporter activity (26)
Aspect: molecular function
Evidence codes: IMP mutant phenotype

Genes annotated directly (2):
- Xport-A (exit protein of rhodopsin and TRP A): enables, IMP (has input ninaE; has input trp) PMID:22099462; IMP (has input ninaE; has input trp) PMID:26456832
- Xport-B (exit protein of rhodopsin and TRP B): enables, IMP (has input ninaE; has input trp) PMID:26456832

Further genes annotated to more specific terms (26):
- Pex10 (Peroxin 10)
- Tom70 (Translocase of outer membrane 70)
- Tim17a2 (Tim17a2)
- Bcs1 (Bcs1 chaperone)
- Pex14 (Peroxin 14)
- CG4520 (uncharacterized protein)
- Tim17b2 (Translocase inner membrane 17)
- Hsc70-3 (Heat shock protein 70 cognate 3)
- Tim23 (Translocase of inner mitochondrial membrane 23)
- mge (maggie)
- Sec61alpha (Sec61 alpha subunit)
- Pex13 (Peroxin 13)
- Tom7 (Translocase of outer membrane 7)
- Tim17a1 (Tim17a1)
- CG31229 (uncharacterized protein)
- Tom40 (Translocase of outer membrane 40)
- Tim17b (Translocase of the inner mitochondrial membrane 17b)
- Trp1 (Translocation protein 1)
- CG1724 (uncharacterized protein)
- Tim17b1 (Tim17b1)
- CG8860 (uncharacterized protein)
- Sec61gamma (Sec61 gamma subunit)
- Pex12 (Peroxin 12)
- CG13426 (uncharacterized protein)
- Pex2 (Peroxin 2)
- tomboy40 (tomboy40)
